Organism: Schizosaccharomyces pombe
Source: PomBase single-locus phenotype annotations

Genes whose perturbation gives this phenotype (2):
- gcn2 (eIF2 alpha kinase Gcn2): gcn2delta (deletion, Other) PMID:17369398
- tif211 (translation initiation factor eIF2 subunit alpha): tif211-S52A (amino_acid_mutation, Not assayed or wild type, Other) PMID:17369398

Phenotype: abnormal regulation of translation in response to UV
A gene expression phenotype observed in the vegetative growth phase of the life cycle in which regulation of translation in response to ultraviolet light is abnormal.
Identifier: FYPO:0005043
Synonyms: abnormal regulation of translation in response to ultraviolet light; abnormal regulation of translation in response to UV during vegetative growth
Parent terms: is a translation regulation phenotype during vegetative growth; is a abnormal gene expression
